Phenotype: normal cell population growth at low temperature
Species: Schizosaccharomyces pombe
Database: PomBase single-locus phenotype annotations
Description: A cell population growth phenotype in which vegetative cells grow normally (i.e. indistinguishably from wild type) at a low temperature.
Identifier: FYPO:0002141
Synonyms: normal vegetative cell population growth at low temperature
Parent terms: is a normal vegetative cell population growth

Genes whose perturbation gives this phenotype (64):
- bgs1 (primary septum and spore wall linear 1,3-beta-glucan synthase catalytic subunit Bgs1): cps1-191 (unknown, Not assayed or wild type, cell growth assay) PMID:26702831
- bgs3 (cell wall 1,3-beta-glucan synthase catalytic subunit Bgs3): bgs3-1 (amino_acid_mutation, Not assayed or wild type, microscopy) PMID:42786154
- bub1 (protein kinase Bub1): bub1delta (deletion, cell growth assay) PMID:26581324
- cdc12 (cytokinetic formin Cdc12): cdc12-112 (amino_acid_mutation, Not assayed or wild type, cell growth assay) PMID:26702831
- cdc15 (F-BAR domain protein Cdc15): cdc15-E30K,E152K (amino_acid_mutation, Not assayed or wild type, cell growth assay) PMID:26702831
- cdc16 (two-component GAP Cdc16): cdc16-116 (amino_acid_mutation, Not assayed or wild type, cell growth assay) PMID:26702831
- cdc3 (profilin): cdc3-124 (amino_acid_mutation, Not assayed or wild type, cell growth assay) PMID:8978671
- cfr1 (CHS5-like protein Cfr1): cfr1delta (deletion, cell growth assay) PMID:27974503
- clp1 (Cdc14 family protein phosphatase Clp1): clp1delta (deletion, cell growth assay) PMID:26702831; clp1delta (deletion, cell growth assay) PMID:18418059
- clr1 (SHREC complex intermodule linker subunit Clr1): clr1-5 (unknown, Not assayed or wild type, cell growth assay) PMID:8937982
- clr2 (SHREC complex subunit Clr2): clr2-E22 (unknown, Not assayed or wild type, cell growth assay) PMID:8937982
- clr3 (class 2 histone deacetylase Clr3): clr3-E26 (unknown, Not assayed or wild type, cell growth assay) PMID:8937982
- crp79 (poly(A)-binding protein Crp79): crp79::ura4+(nt375-1953) (disruption, Not assayed or wild type, cell growth assay) PMID:12181330
- dis1 (TOG/XMAP215 microtubule plus end tracking polymerase Dis1): dis1-6A (amino_acid_mutation, Not assayed or wild type, cell growth assay) PMID:16920624; dis1-6E (amino_acid_mutation, Not assayed or wild type, cell growth assay) PMID:16920624
- dri1 (RNA-binding protein involved in heterochromatin assembly Dri1): dri1delta (deletion, cell growth assay) PMID:38269097
- ecl1 (extender of chronological lifespan protein Ecl1): ecl1delta (deletion, cell growth assay) PMID:18422613
- eso1 (mitotic cohesin N-acetyltransferase/DNA polymerase eta Eso1 fusion protein): eso1-G799D (amino_acid_mutation, Not assayed or wild type, cell growth assay) PMID:23050226; eso1-W804G (amino_acid_mutation, Not assayed or wild type, cell growth assay) PMID:23050226
- fic1 (contractile ring-membrane anchor Fic1): fic1delta (deletion, cell growth assay) PMID:26702831
- gga21 (adaptin family protein): gga21delta (deletion, cell growth assay) PMID:27974503
- gga22 (adaptin): gga22delta (deletion, cell growth assay) PMID:27974503
- iss9 (nuclear export factor): iss9delta (deletion, cell growth assay) PMID:23980030
- klp3 (kinesin-like protein Klp3): klp3delta (deletion, cell growth assay) PMID:12132578
- klp5 (kinesin-8 family plus-end directed microtubule motor Klp5): klp5-Q582P (amino_acid_mutation, Not assayed or wild type, cell growth assay) PMID:31427431; klp5delta (deletion, cell growth assay) PMID:31427431
- ksg1 (serine/threonine protein kinase Ksg1): ksg1-as (amino_acid_mutation, Not assayed or wild type, cell growth assay) PMID:39476757
- mad2 (mitotic spindle checkpoint protein Mad2): mad2delta (deletion, cell growth assay) PMID:26581324
- mcs6 (transcription factor TFIIH associated cyclin-dependent protein kinase Mcs6): mcs6-S165A (amino_acid_mutation, Not assayed or wild type, cell growth assay) PMID:22508988
- mei4 (DNA-binding forkhead transcription factor, meiotic Mei4): mei4delta (deletion, cell growth assay) PMID:29424342
- mid1 (anillin-related medial ring protein Mid1): mid1delta (deletion, cell growth assay) PMID:26702831
- mid2 (septin ring organizing protein): mid2delta (deletion, cell growth assay) PMID:12654901
- mis12 (MIS12/MIND complex Mis12): mis12-537 (amino_acid_mutation, Not assayed or wild type, cell growth assay) PMID:26581324
- mis4 (adherin Mis4): mis4-242 (amino_acid_mutation, Not assayed or wild type, cell growth assay) PMID:23050226
- mks1 (protein Mks1): mks1delta (deletion, cell growth assay) PMID:38269097
- msc1 (Swr1 complex histone demethylase subunit Msc1): msc1delta (deletion, cell growth assay) PMID:26510788
- nab2 (poly(A)-binding protein Nab2): nab2delta (deletion, cell growth assay) PMID:41974504
- nab3 (poly(A)-binding protein Nab3): nab3delta (deletion, cell growth assay) PMID:41974504
- ncs1 (calcium-binding protein): ncs1delta (deletion, cell growth assay) PMID:14722091
- nup211 (nucleoporin nup211): nup211-Cdelta275 (partial_amino_acid_deletion, Not assayed or wild type, cell growth assay) PMID:41974504; nup211-Cdelta321 (partial_amino_acid_deletion, Not assayed or wild type, cell growth assay) PMID:41974504; nup211-Cdelta484 (partial_amino_acid_deletion, Not assayed or wild type, cell growth assay) PMID:41974504
- oga1 (protein stm1): oga1delta (deletion, cell growth assay) PMID:23640107
- par2 (serine/threonine protein phosphatase PP2A regulatory subunit B-56 Par2): par2delta (deletion, cell growth assay) PMID:10757751
- pho7 (transcription factor Pho1): pho7-R323A-TAP (amino_acid_mutation, Not assayed or wild type, cell growth assay) PMID:30212894; pho7-K300A-TAP (amino_acid_mutation, Not assayed or wild type, cell growth assay) PMID:30212894
- plc1 (phosphoinositide phospholipase C Plc1): plc1-A859V (amino_acid_mutation, Not assayed or wild type, cell growth assay) PMID:38133430; plc1-P708L (amino_acid_mutation, Not assayed or wild type, cell growth assay) PMID:38133430
- poz1 (protein Poz1): poz1delta (deletion, cell growth assay) PMID:25398909
- ppk11 (PAK-like kinase Ppk11): ppk11delta (deletion, cell growth assay) PMID:20826805
- prp16 (ATP-dependent RNA helicase Prp16): prp16-G515A (amino_acid_mutation, Not assayed or wild type, cell growth assay) PMID:30810475
- ptc1 (serine/threonine protein phosphatase PP2C catalytic subunit Ptc1): ptc1delta (deletion, cell growth assay) PMID:8196617
- pxl1 (paxillin-like protein Pxl1): pxl1-P18A+AxxA6 (amino_acid_mutation, Not assayed or wild type, cell growth assay) PMID:35108037; pxl1-P18A (amino_acid_mutation, Not assayed or wild type, cell growth assay) PMID:35108037; pxl1-AxxA6 (amino_acid_mutation, Not assayed or wild type, cell growth assay) PMID:35108037
- raf2 (CLRC ubiquitin ligase complex subunit Raf2): raf2delta (deletion, cell growth assay) PMID:23050226
- rap1 (telomere-binding protein Rap1): rap1delta (deletion, cell growth assay) PMID:25398909
- rdp1 (RNA-directed RNA polymerase (RDRC) Rdp1): rdp1delta (deletion, cell growth assay) PMID:23050226
- red5 (zinc finger CCCH domain-containing protein): red5-2 (amino_acid_mutation, Not assayed or wild type, cell growth assay) PMID:23658229
- rhs1 (protein rhs1): rhs1delta (deletion, cell growth assay) PMID:38269097
- rlp1 (RecA family ATPase Rlp1): rlp1delta (deletion, cell growth assay) PMID:15336631
- rpb1 (DNA-directed RNA polymerase II subunit Rpb1): rpb1-CTD-P3A(r2-r29-2) (amino_acid_mutation, Not assayed or wild type, cell growth assay) PMID:33579781
- rpn12 (proteasome regulatory particle lid subunit RPN12): rpn12-K29A,Q76A (amino_acid_mutation, Not assayed or wild type, cell growth assay) PMID:22906049
- rrp6 (exosome 3'-5' exoribonuclease subunit Rrp6): rrp6-ts32 (unknown, Not assayed or wild type, cell growth assay) PMID:29424342
- sck1 (serine/threonine protein kinase S6K family Sck1): sck1delta (deletion, cell growth assay) PMID:38269097
- smp1 (protein Smp1): smp1delta (deletion, microscopy) PMID:30925937
- smp2 (protein smp2): smp2delta (deletion, microscopy) PMID:30925937
- smp4 (protein Smp4): smp4delta (deletion, microscopy) PMID:30925937
- spa2 (GTPase-activating protein): spa2delta (deletion, cell growth assay) PMID:26702831
- spo12 (Spo12 family nuclear protein): spo12delta (deletion, cell growth assay) PMID:11085271
- SPOM_SPBC30B4.09 (uncharacterized protein): SPBC30B4.09delta (deletion, microscopy) PMID:30925937
- swi6 (heterochromatin (HP1) family chromodomain protein Swi6): swi6delta (deletion, cell growth assay) PMID:23050226
- wat1 (TOR complex subunit Wat1): wat1-17 (amino_acid_mutation, Not assayed or wild type, cell growth assay) PMID:24586893
